# response to nitric oxide

Organism: Arabidopsis thaliana
Source: Gene Ontology annotations
Aspect: biological process
Evidence codes: IEP expression pattern; IMP mutant phenotype

Any process that results in a change in state or activity of a cell or an organism (in terms of movement, secretion, enzyme production, gene expression, etc.) as a result of a nitric oxide stimulus.

Genes annotated directly (4):
- AT1G69890 (actin cross-linking protein (DUF569)): acts upstream of or within, IMP PMID:32765550
- CML23 (calmodulin like 23): involved in, IEP PMID:40543816
- AT3G46080 (C2H2-type zinc finger family protein): involved in, IEP PMID:30315167
- PHB3 (prohibitin 3): acts upstream of or within, IMP PMID:20068191

Further genes annotated to more specific terms (4):
HK5, DOX1, ACO2, ACO1

Identifier: GO:0071731
Parent terms: is a response to nitrogen compound; is a response to oxygen-containing compound
Child terms with annotated genes: cellular response to nitric oxide (4)
